# ESRRA (estrogen related receptor alpha)

Organism: Homo sapiens
Source: ChEA3 tissue library, other lower GI
Content: genes co-expressed with the factor in samples of this tissue

Co-expressed genes (300):
GPRIN2 CBR1 ACADS PPP1R14D TRIM15 PPP1R16A CARD10 SLC39A4 AKR7A3 LTK ACY3 CDC42BPG TMEM150B ARHGEF16 TKFC CREB3L3 RAB17 C11orf86 CIDEC TPRN BAIAP2L2 PRKCZ CRYBG2 TRAF4 HAPLN4
GUCA2B NGEF RP11-77K12.7 GNG13 SSUH2 MLXIPL CBLC TBX10 PEPD DGAT2L7P B3GNT8 IGSF23 TMEM82 EXOC3L4 HEBP1 NR0B2 CYP4F12 TMEM253 CASP16P NEU4 ELMO3 VILL NHERF4 PHGR1 MIGA2
DGKQ OSGIN1 SFRP5 ZBTB7B DGAT1 GPT TJP3 AKR1B10 RAPGEFL1 GUCD1 PCYT2 PRR15L CKMT1B C1QTNF12 TIGD3 CEACAM18 PRKCD SCAMP5 ITPKA APOBEC1 ACY1 SLC5A11 ANO9 AKR1C3 GPR35
SLC28A1 HIP1R TM4SF5 KHK ERICH4 RPS6KA1 SLC25A5 ABCG5 EPS8L2 PKP3 BEGAIN DQX1 ANKRD9 HECTD3 MISP GGN SEPHS2 GLTPD2 TMEM132E EPS8L3 NAGS ATG4D TREHP1 SPRR1A SMIM24
CC2D1A TMEM54 S100A14 BAK1 FBP1 C1orf115 SLC51B TTC7A LMTK1 PTPRH KCNK5 CENPVL3 PRAP1 RP11-644F5.15 KIFC3 DHRS11 ZNF488 EEPD1 PLCB3 CRNN ENTPD8 RILP CAPN13 ADAP1 TP53I13
MARK2P13 NHERF1 TCIRG1 CLDN15 TUBAL3 MTCO1P45 SPRR2A ABCG8 SLC2A5 ACSS2 CDK18 RP11-263C16.2 PTK6 MICALL2 MTCO1P3 MTCYBP4 GATA4 MTCO1P7 AC087651.1 PCK2 NPC1L1 REEP6 MYO15B ZIC3 HAPLN2
INPP5J TNFRSF14 EFHD2 CYP2D6 MTND2P13 DOK4 SPRR1B RP3-477M7.6 ALS2CL GMDS SERPINA12 KLC4 SLC16A5 MTND5P4 SACK1E CKMT1A ARHGAP27 CRYL1 ASPDH SLURP1 TMEM86B PDX1 MAP3K11 FBXL6 SPRR3
NMRK2 MGAT4B NR1I2 CRCT1 DHDH TTC38 ACO2 CYSTM1 EXOC3 DGKA SPATA31E2P MYO1A MTCO3P27 SDCBP2 MTND4LP1 MTCO1P12 CGN NAPRT RP11-927P21.4 FAM3D ARL14 CDHR2 ACBD4 VTI1BP3 CIMAP2
TMEM25 RASL11A SLC13A2 RNPEP AC009014.3 IL17RE ADI1 EFNA2 AC004754.3 MTCO1P46 CRAT GATA5 CHMP1A SACK1G CAPN15 MTND4P6 CIDEB TM4SF4 INS VDR CHP2 HTATIP2 DGKZ GEMIN8P4 GLYCTK
PNLIPRP2 AL135787.1 MYL2 CMBL DDC CHST5 PLA2G2E SDHB MCRIP2 ENTPD6 SLC5A9 RP11-646I19.1 ZER1 SMPD3 KRT72 FABP1 SUCLG1 ABCD1 PDXP TM6SF2 ZNF219 PRR13 CTC-661I16.2 PFKFB4 TMEM74B
SLC9A3P2 TLDC2 GAK SLC25A4 SLC1A7 CCL15 HKDC1 KRT20 CPNE6 MST1R KRT78 EPN1 PLEKHG6 TCAP MVP ATP5MC3 RP11-192C21.3 SPATA31D3 LRIT1 MMP15 MTND5P29 CAMK2G GRAMD4 PEBP1 COMTD1
CTD-2085J24.5 SLC25A20 KIF1C ACAA1 MMP28 INAVA MTND4P21 GNA11 SRC RP11-392L5.2 MTCO1P53 FAAH Z69890.1 OSBPL7 CT476828.20 GBA2 RP11-809N8.5 MYH14 NR5A1 TRIM40 CCDC63 FUT6 DUX4L17 VIPR1 RP11-173M1.3
